Organism: Homo sapiens
Source: Comparative Toxicogenomics Database

Marker or mechanism genes (5):
- CREB5 (cAMP responsive element binding protein 5): PMID 30100398
- FOXO3 (forkhead box O3): PMID 35038060
- SYCP3 (synaptonemal complex protein 3): PMID 19110213
- CDK2 (cyclin dependent kinase 2): PMID 35038060
- CDKN1A (cyclin dependent kinase inhibitor 1A): PMID 35038060

Disease: Abortion, Habitual
Identifier: MESH:D000026
